# protein lysine delactylase activity

Organism: Gallus gallus
Source: Gene Ontology annotations
Aspect: molecular function
Evidence codes: IEA electronic annotation; ISS sequence or structural similarity

Catalysis of the reaction: H2O + N6-lactoyl-L-lysyl-[protein] = (S)-lactate + L-lysyl-[protein].

Genes annotated directly (3):
- HDAC1 (histone deacetylase 1): enables, ISS; IEA
- HDAC2 (histone deacetylase 2): enables, IEA; ISS
- HDAC3 (histone deacetylase 3): enables, IEA; ISS

Identifier: GO:0160216
Parent terms: is a catalytic activity, acting on a protein; is a deacylase activity
